Disease: ankylosis
Species: Homo sapiens
Database: Rat Genome Database disease ontology annotations
Description: An arthropathy where there is a stiffness of a joint, the result of injury or disease. The rigidity may be complete or partial and may be due to inflammation of the tendinous or muscular structures outside the joint or of the tissues of the joint itself.
Identifier: DOID:227
Synonyms: ankyloses
Parent terms: is a arthropathy
Child terms with annotated genes: tarsal-carpal coalition syndrome (1); ankylosing spondylitis (37); Distal Symphalangism (3); Stapes Ankylosis with Broad Thumbs and Toes (1); Temporomandibular Ankylosis (1)
Evidence codes: EXP inferred from experiment; ISO sequence orthology

Genes annotated directly (2):
- ANKH (ANKH inorganic pyrophosphate transport regulator): ISO from CTD PMID:32188494
- FGFR2 (fibroblast growth factor receptor 2): EXP from CTD PMID:9605588

Further genes annotated to more specific terms (41):
- ACE (angiotensin I converting enzyme)
- ADIPOQ (adiponectin, C1Q and collagen domain containing)
- ANO6 (anoctamin 6)
- ANTXR2 (ANTXR cell adhesion molecule 2)
- ASPN (asporin)
- CARD9 (caspase recruitment domain family member 9)
- CRP (C-reactive protein)
- CYP1A1 (cytochrome P450 family 1 subfamily A member 1)
- ERAP1 (endoplasmic reticulum aminopeptidase 1)
- ERAP2 (endoplasmic reticulum aminopeptidase 2)
- FCGR3A (Fc gamma receptor IIIa)
- GDF5 (growth differentiation factor 5)
- HLA-B (major histocompatibility complex, class I, B)
- HLA-DQA1 (major histocompatibility complex, class II, DQ alpha 1)
- HLA-DQB1 (major histocompatibility complex, class II, DQ beta 1)
- HLA-DRB1 (major histocompatibility complex, class II, DR beta 1)
- IGFBP3 (insulin like growth factor binding protein 3)
- IL12B (interleukin 12B)
- IL17A (interleukin 17A)
- IL1R2 (interleukin 1 receptor type 2)
- IL23R (interleukin 23 receptor)
- IL6 (interleukin 6)
- IRAK1 (interleukin 1 receptor associated kinase 1)
- JAK2 (Janus kinase 2)
- KDM5A (lysine demethylase 5A)
- MTHFR (methylenetetrahydrofolate reductase)
- NOG (noggin)
- PGF (placental growth factor)
- PSMB9 (proteasome 20S subunit beta 9)
- PTGER4 (prostaglandin E receptor 4)
- ROR2 (ROR family WNT receptor 2)
- RUNX2 (RUNX family transcription factor 2)
- RUNX3 (RUNX family transcription factor 3)
- TAP1 (transporter 1, ATP binding cassette subfamily B member)
- TAP2 (transporter 2, ATP binding cassette subfamily B member)
- TBKBP1 (TBK1 binding protein 1)
- THBD (thrombomodulin)
- TLR4 (toll like receptor 4)
- TLR5 (toll like receptor 5)
- TNFRSF1B (TNF receptor superfamily member 1B)
- VIP (vasoactive intestinal peptide)
